Organism: Sus scrofa
Source: Gene Ontology annotations
Aspect: molecular function
Evidence codes: IEA electronic annotation

Genes annotated directly (1):
- FCSK (fucose kinase): enables, IEA

GO term: fucokinase activity
Catalysis of the reaction: L-fucose + ATP = beta-L-fucose 1-phosphate + ADP + 2 H+.
Identifier: GO:0050201
Parent terms: is a kinase activity; is a phosphotransferase activity, alcohol group as acceptor
